# TGM2

Organism: Homo sapiens
Source: miEAA, miRTarBase mature

microRNAs (7):
hsa-miR-127-3p, hsa-miR-1285-3p, hsa-miR-155-5p, hsa-miR-30a-5p, hsa-miR-34a-5p, hsa-miR-375-3p, hsa-miR-7-5p
